# muscle filament sliding

Organism: Macaca mulatta
Source: Gene Ontology annotations
Aspect: biological process
Evidence codes: IBA biological aspect of ancestor; IEA electronic annotation

The sliding of actin thin filaments and myosin thick filaments past each other in muscle contraction. This involves a process of interaction of myosin located on a thick filament with actin located on a thin filament. During this process ATP is split and forces are generated.

Genes annotated directly (3):
- TNNT2 (troponin T2, cardiac type): involved in, IEA
- MYH6 (myosin heavy chain 6): involved in, IEA
- MYH13 (myosin heavy chain 13): involved in, IBA

Identifier: GO:0030049
Parent terms: is a actin-myosin filament sliding; part of muscle contraction
